Relations of Homo sapiens CREB3L1 in curated interaction databases, through Pathway Commons

CREB3L1 interacts with ADAM33 (BioGRID) [PMID 32296183]; ADGRE2 (IntAct/BioGRID) [PMID 32296183]; ADIPOQ (IntAct/BioGRID) [PMID 32296183]; AGPAT3 (IntAct/BioGRID) [PMID 32296183]; AGPAT4 (IntAct/BioGRID) [PMID 32296183]; AGPAT5 (IntAct/BioGRID) [PMID 32296183]; ALG8 (IntAct/BioGRID) [PMID 32296183]; ANKRD46 (IntAct/BioGRID) [PMID 32296183]; AOC3 (IntAct/BioGRID) [PMID 32296183]; AP3B1 (IntAct/BioGRID) [PMID 28514442, 33961781]; APOD (IntAct/BioGRID) [PMID 32296183]; AQP10 (IntAct/BioGRID) [PMID 32296183]; AQP2 (IntAct/BioGRID) [PMID 32296183]; ARV1 (IntAct/BioGRID) [PMID 32296183]; ASGR1 (IntAct/BioGRID) [PMID 32296183]; ATP6V1H (IntAct) [PMID 27107014]; BATF3 (BIND) [PMID 12805554]; BET1 (IntAct/BioGRID) [PMID 32296183]; BLTP3A (IntAct/BioGRID) [PMID 28514442, 33961781]; BMP10 (IntAct/BioGRID) [PMID 32296183]; BNIP3 (IntAct/BioGRID) [PMID 32296183]; BRICD5 (IntAct/BioGRID) [PMID 32296183]; C11orf24 (IntAct/BioGRID) [PMID 32296183]; C4orf3 (IntAct/BioGRID) [PMID 32296183]; C5 (IntAct/BioGRID) [PMID 25416956].
CREB3L1 interacts with CCL4L1 (IntAct/BioGRID) [PMID 32296183]; CCL4L2 (IntAct/BioGRID) [PMID 32296183]; CD53 (IntAct/BioGRID) [PMID 32296183]; CD72 (IntAct/BioGRID) [PMID 32296183]; CD99L2 (BioGRID) [PMID 26871637]; CEBPG (BIND) [PMID 12805554]; CFHR5 (IntAct/BioGRID) [PMID 25910212, 32296183]; CFTR (IntAct) [PMID 35156780]; CIAO2A (IntAct/BioGRID) [PMID 32296183]; CLN6 (IntAct/BioGRID) [PMID 32296183]; CMTM3 (IntAct/BioGRID) [PMID 32296183]; CMTM7 (IntAct/BioGRID) [PMID 32296183]; CNIH2 (IntAct/BioGRID) [PMID 32296183]; COL8A2 (BioGRID) [PMID 32296183]; COMT (IntAct/BioGRID) [PMID 32296183]; COX20 (IntAct/BioGRID) [PMID 32296183]; CREB3 (BIND/BioGRID) [PMID 12805554, 23661758]; CREB3L2 (IntAct/BioGRID) [PMID 28514442, 33961781]; CREB3L3 (BIND/IntAct/BioGRID/HPRD) [PMID 12805554, 23661758]; CREB3L4 (BIND) [PMID 12805554]; CREM (BIND/HPRD) [PMID 12805554]; CSGALNACT2 (IntAct/BioGRID) [PMID 32296183]; CTSA (BioGRID) [PMID 32296183]; CTXN3 (IntAct/BioGRID) [PMID 32296183]; CXCL16 (BioGRID) [PMID 32296183].
CREB3L1 interacts with CYB561D2 (IntAct/BioGRID) [PMID 32296183]; CYBC1 (BioGRID) [PMID 21516116]; CYP4F2 (IntAct/BioGRID) [PMID 32296183]; DDIT3 (IntAct/BioGRID) [PMID 23661758]; DOLK (IntAct/BioGRID) [PMID 32296183]; EBP (IntAct/BioGRID) [PMID 32296183]; EMP3 (IntAct/BioGRID) [PMID 32296183]; ENTPD3 (IntAct/BioGRID) [PMID 32296183]; EPAS1 (BioGRID) [PMID 26558437]; ERG28 (IntAct/BioGRID) [PMID 32296183]; ERMP1 (IntAct/BioGRID) [PMID 32296183]; FA2H (IntAct/BioGRID) [PMID 32296183]; FAM3C (IntAct/BioGRID) [PMID 25416956, 31515488]; FAXDC2 (IntAct/BioGRID) [PMID 32296183]; FBXW7 (IntAct/BioGRID) [PMID 28514442, 33961781]; FETUB (IntAct/BioGRID) [PMID 32296183]; FXYD3 (IntAct/BioGRID) [PMID 21516116, 32296183]; FXYD6 (IntAct/BioGRID) [PMID 25416956, 32296183]; GAST (IntAct/BioGRID) [PMID 32296183]; GIMAP1 (IntAct/BioGRID) [PMID 32296183]; GIMAP5 (IntAct/BioGRID) [PMID 32296183]; GOLT1B (IntAct/BioGRID) [PMID 32296183]; GOSR2 (IntAct/BioGRID) [PMID 32296183]; GPR151 (IntAct/BioGRID) [PMID 32296183]; GPR25 (IntAct/BioGRID) [PMID 25416956, 31515488, 32296183].
CREB3L1 interacts with GPR37L1 (IntAct/BioGRID) [PMID 32296183]; HACD2 (IntAct/BioGRID) [PMID 32296183]; HIF1A (BioGRID) [PMID 26558437]; IL1RL1 (IntAct/BioGRID) [PMID 32296183]; INSIG2 (IntAct/BioGRID) [PMID 32296183]; ITGAM (IntAct/BioGRID) [PMID 32296183]; JAGN1 (IntAct/BioGRID) [PMID 25416956]; KCNK1 (IntAct/BioGRID) [PMID 32296183]; LEPROTL1 (IntAct/BioGRID) [PMID 32296183]; LHFPL5 (IntAct/BioGRID) [PMID 32296183]; LPAR3 (IntAct/BioGRID) [PMID 32296183]; LTC4S (IntAct/BioGRID) [PMID 32296183]; MAL (IntAct/BioGRID) [PMID 32296183]; MAL2 (IntAct/BioGRID) [PMID 32296183]; MALL (IntAct/BioGRID) [PMID 32296183]; MAN2B2 (IntAct/BioGRID) [PMID 32296183]; MARCHF2 (IntAct/BioGRID) [PMID 32296183]; MFSD5 (IntAct/BioGRID) [PMID 21516116, 25416956, 32296183]; MGAM (IntAct/BioGRID) [PMID 32296183]; MGST2 (IntAct/BioGRID) [PMID 32296183]; MGST3 (IntAct/BioGRID) [PMID 32296183]; MMD2 (IntAct/BioGRID) [PMID 32296183]; MRPL12 (IntAct/BioGRID) [PMID 30021884]; MS4A1 (IntAct/BioGRID) [PMID 32296183]; MS4A13 (IntAct/BioGRID) [PMID 32296183].
CREB3L1 interacts with NAPB (IntAct/BioGRID) [PMID 32296183]; NAT8 (IntAct/BioGRID) [PMID 32296183]; NEU1 (IntAct/BioGRID) [PMID 32296183]; NFE2 (BIND) [PMID 12805554]; NFIL3 (BIND) [PMID 12805554]; NINJ1 (IntAct/BioGRID) [PMID 32296183]; NINJ2 (IntAct/BioGRID) [PMID 32296183]; NRM (IntAct/BioGRID) [PMID 25416956]; NSG1 (IntAct/BioGRID) [PMID 32296183]; OLFM4 (IntAct/BioGRID) [PMID 32296183]; OR10AG1 (IntAct/BioGRID) [PMID 32296183]; ORMDL1 (IntAct/BioGRID) [PMID 32296183]; ORMDL2 (IntAct/BioGRID) [PMID 32296183]; PAQR6 (IntAct/BioGRID) [PMID 32296183]; PEDS1 (BioGRID) [PMID 32296183]; PEDS1-UBE2V1 (BioGRID) [PMID 32296183]; PEX16 (IntAct/BioGRID) [PMID 32296183]; PGAP2 (IntAct/BioGRID) [PMID 26871637, 32296183]; PGRMC1 (IntAct/BioGRID) [PMID 25416956]; PLN (IntAct/BioGRID) [PMID 25910212]; PLP1 (IntAct/BioGRID) [PMID 25910212, 26871637, 32296183]; PLP2 (IntAct/BioGRID) [PMID 32296183]; PLPP4 (IntAct/BioGRID) [PMID 32296183]; PLPP6 (IntAct/BioGRID) [PMID 32296183]; PLPPR2 (IntAct/BioGRID) [PMID 32296183].
CREB3L1 interacts with PMP22 (IntAct/BioGRID) [PMID 32296183]; PRKAB2 (IntAct/BioGRID) [PMID 24722188, 25416956]; PTPN9 (IntAct/BioGRID) [PMID 32296183]; RFT1 (IntAct/BioGRID) [PMID 32296183]; RHBDD1 (IntAct/BioGRID) [PMID 32296183]; RHD (IntAct/BioGRID) [PMID 32296183]; RNASE10 (IntAct/BioGRID) [PMID 32296183]; RUNX1T1 (IntAct/BioGRID) [PMID 25416956]; RUSF1 (IntAct/BioGRID) [PMID 32296183]; SACM1L (IntAct/BioGRID) [PMID 32296183]; SCARF1 (IntAct/BioGRID) [PMID 32296183]; SCD (IntAct/BioGRID) [PMID 32296183]; SCGB1D1 (IntAct/BioGRID) [PMID 32296183]; SEC22A (IntAct/BioGRID) [PMID 32296183]; SEC22B (IntAct/BioGRID) [PMID 32296183]; SEC61G (IntAct/BioGRID) [PMID 32296183]; SEMA4G (IntAct/BioGRID) [PMID 32296183]; SFXN5 (IntAct/BioGRID) [PMID 32296183]; SLC13A2 (IntAct/BioGRID) [PMID 32296183]; SLC13A3 (IntAct/BioGRID) [PMID 32296183]; SLC16A13 (IntAct/BioGRID) [PMID 32296183]; SLC2A3 (IntAct/BioGRID) [PMID 32296183]; SLC30A8 (IntAct/BioGRID) [PMID 25416956, 25910212, 32296183]; SLC35A4 (IntAct/BioGRID) [PMID 32296183]; SLC35B1 (IntAct/BioGRID) [PMID 32296183].
CREB3L1 interacts with SLC35B2 (IntAct/BioGRID) [PMID 32296183]; SLC35B4 (IntAct/BioGRID) [PMID 25416956, 32296183]; SLC35C2 (IntAct/BioGRID) [PMID 32296183]; SLC39A2 (IntAct/BioGRID) [PMID 32296183]; SLC39A9 (IntAct/BioGRID) [PMID 32296183]; SLC52A1 (IntAct/BioGRID) [PMID 32296183]; SLC7A1 (IntAct/BioGRID) [PMID 32296183]; SMCO4 (IntAct/BioGRID) [PMID 32296183]; SMIM1 (IntAct/BioGRID) [PMID 32296183]; SPOCK1 (IntAct/BioGRID) [PMID 32296183]; SQLE (IntAct/BioGRID) [PMID 32296183]; STX3 (IntAct/BioGRID) [PMID 32296183]; STX7 (IntAct/BioGRID) [PMID 32296183]; STX8 (IntAct/BioGRID) [PMID 32296183]; SYNGR1 (IntAct/BioGRID) [PMID 32296183]; SYNJ2BP (IntAct/BioGRID) [PMID 32296183]; TECR (IntAct/BioGRID) [PMID 32296183]; TEX264 (IntAct/BioGRID) [PMID 32296183]; TFRC (IntAct/BioGRID) [PMID 32296183]; TIMM23 (IntAct/BioGRID) [PMID 32296183]; TIMMDC1 (IntAct/BioGRID) [PMID 32296183]; TLCD1 (IntAct/BioGRID) [PMID 32296183]; TMBIM6 (IntAct/BioGRID) [PMID 32296183]; TMEM11 (IntAct/BioGRID) [PMID 21516116, 32296183]; TMEM120B (IntAct/BioGRID) [PMID 32296183].
CREB3L1 interacts with TMEM128 (BioGRID) [PMID 21516116]; TMEM147 (IntAct/BioGRID) [PMID 25416956, 31515488, 32296183]; TMEM14A (IntAct/BioGRID) [PMID 32296183]; TMEM14B (IntAct/BioGRID) [PMID 32296183]; TMEM14C (IntAct/BioGRID) [PMID 32296183]; TMEM19 (IntAct/BioGRID) [PMID 32296183]; TMEM203 (IntAct/BioGRID) [PMID 32296183]; TMEM208 (IntAct/BioGRID) [PMID 32296183]; TMEM218 (IntAct/BioGRID) [PMID 25416956, 29892012, 32296183]; TMEM222 (IntAct/BioGRID) [PMID 32296183]; TMEM229B (IntAct/BioGRID) [PMID 32296183]; TMEM234 (IntAct/BioGRID) [PMID 25416956]; TMEM239 (IntAct/BioGRID) [PMID 32296183]; TMEM50B (IntAct/BioGRID) [PMID 32296183]; TMEM86A (IntAct/BioGRID) [PMID 32296183]; TMIE (BioGRID) [PMID 32296183]; TNF (IntAct/BioGRID) [PMID 32296183]; TNFRSF10C (IntAct/BioGRID) [PMID 32296183]; TNMD (IntAct/BioGRID) [PMID 32296183]; TRAM1L1 (IntAct/BioGRID) [PMID 32296183]; TRRAP (IntAct/BioGRID) [PMID 28514442, 33961781]; TSPAN2 (IntAct/BioGRID) [PMID 32296183]; TSPO (IntAct/BioGRID) [PMID 25416956, 31515488, 32296183]; TSPO2 (IntAct/BioGRID) [PMID 32296183]; UBE2V1 (BioGRID) [PMID 32296183].
CREB3L1 interacts with UBIAD1 (IntAct/BioGRID) [PMID 32296183]; UNC93B1 (IntAct/BioGRID) [PMID 32296183]; USP22 (IntAct/BioGRID) [PMID 28514442, 33961781]; VAMP1 (IntAct/BioGRID) [PMID 32296183]; VAMP2 (IntAct/BioGRID) [PMID 32296183]; VEZT (BioGRID) [PMID 32296183]; VKORC1 (IntAct/BioGRID) [PMID 32296183]; WFDC2 (IntAct/BioGRID) [PMID 32296183]; YIPF6 (IntAct/BioGRID) [PMID 32296183]; ZDHHC15 (IntAct/BioGRID) [PMID 32296183]; ZDHHC22 (IntAct/BioGRID) [PMID 32296183]; ZFPL1 (IntAct/BioGRID) [PMID 32296183].